Organism: Homo sapiens
Source: Enrichr library Elsevier Pathway Collection
Set type: genes taking part in a curated pathway
Resource: http://www.transgene.ru/disease-pathways/

Genes (43):
- CARD9 (caspase recruitment domain family member 9)
- CCL25 (C-C motif chemokine ligand 25)
- CCR9 (C-C motif chemokine receptor 9)
- CD14 (CD14 molecule)
- ERAP1 (endoplasmic reticulum aminopeptidase 1)
- ERAP2 (endoplasmic reticulum aminopeptidase 2)
- ICOSLG (inducible T cell costimulator ligand)
- IFNB1 (interferon beta 1)
- IKBKG (inhibitor of nuclear factor kappa B kinase regulatory subunit gamma)
- IL10 (interleukin 10)
- IL12B (interleukin 12B)
- IL1B (interleukin 1 beta)
- IL23A (interleukin 23 subunit alpha)
- IL6 (interleukin 6)
- IRAK1 (interleukin 1 receptor associated kinase 1)
- IRAK3 (interleukin 1 receptor associated kinase 3)
- IRAK4 (interleukin 1 receptor associated kinase 4)
- IRF3 (interferon regulatory factor 3)
- IRF4 (interferon regulatory factor 4)
- IRF5 (interferon regulatory factor 5)
- MAP3K7 (mitogen-activated protein kinase kinase kinase 7)
- MAVS (mitochondrial antiviral signaling protein)
- MYD88 (MYD88 innate immune signal transduction adaptor)
- NFKBIA (NFKB inhibitor alpha)
- NOD2 (nucleotide binding oligomerization domain containing 2)
- PLAAT4 (phospholipase A and acyltransferase 4)
- RIPK2 (receptor interacting serine/threonine kinase 2)
- TAB1 (TGF-beta activated kinase 1 (MAP3K7) binding protein 1)
- TAB2 (TGF-beta activated kinase 1 (MAP3K7) binding protein 2)
- TAB3 (TGF-beta activated kinase 1 (MAP3K7) binding protein 3)
- TBK1 (TANK binding kinase 1)
- TGFB1 (transforming growth factor beta 1)
- TICAM1 (TIR domain containing adaptor molecule 1)
- TICAM2 (TIR domain containing adaptor molecule 2)
- TIRAP (TIR domain containing adaptor protein)
- TLR4 (toll like receptor 4)
- TNF (tumor necrosis factor)
- TNFSF10 (TNF superfamily member 10)
- TNFSF11 (TNF superfamily member 11)
- TNFSF15 (TNF superfamily member 15)
- TRAF3 (TNF receptor associated factor 3)
- TRAF6 (TNF receptor associated factor 6)
- UBE2L3 (ubiquitin conjugating enzyme E2 L3)

Gene set: Dendritic Cell Dysfunction in Crohn's disease
